Organism: Mus musculus
Source: Gene Ontology annotations
Aspect: cellular component
Evidence codes: IBA biological aspect of ancestor; IDA direct assay; IMP mutant phenotype

Genes annotated directly (7):
- Ahi1 (Abelson helper integration site 1): located in, IDA (part of retina) PMID:29899041
- Cep290 (centrosomal protein 290): located in, IDA (part of retina) PMID:29899041
- Nphp1 (nephronophthisis 1 (juvenile) homolog (human)): located in, IDA (part of retina) PMID:29899041
- Nphp4 (nephronophthisis 4 (juvenile) homolog (human)): located in, IDA (part of retina) PMID:29899041
- Rpgr (retinitis pigmentosa GTPase regulator): located in, IDA (part of retina) PMID:29899041
- Rpgrip1 (retinitis pigmentosa GTPase regulator interacting protein 1): located in, IDA (part of retina) PMID:29899041
- Spata7 (spermatogenesis associated 7): is active in, IMP PMID:29899041; IBA | located in, IDA (part of retina) PMID:29899041

GO term: photoreceptor distal connecting cilium
The distal region of the photoreceptor connecting cilium is structurally unique to the photoreceptor and is maintained by retina-specific protein, SPATA7, and its interacting partners RPGR and RPGRIP1. It is essential for photoreceptor sensory cilium stability.
Identifier: GO:0120206
Parent terms: is a cellular anatomical structure; part of photoreceptor connecting cilium
